spliceosomal tri-snRNP complex assembly
Candidozyma auris, Gene Ontology annotations

The formation of a tri-snRNP complex containing U4 and U6 (or U4atac and U6atac) snRNAs and U5 snRNAs and associated proteins. This includes reannealing of U4 and U6 (or U4atac and U6atac) snRNAs released from previous rounds of splicing to reform the U4/U6 snRNP (or U4atac/U6atac snRNP) as well as the subsequent association of the U5 snRNP with the U4/U6 snRNP (or U4atac/U6atac snRNP) to form a tri-snRNP that is ready to reassemble into another spliceosome complex.

Identifier: GO:0000244
Synonyms: assembly of spliceosomal tri-snRNP; spliceosomal tri-snRNP assembly
Parent terms: is a spliceosomal snRNP assembly
Aspect: biological process
Evidence codes: IEA electronic annotation

Genes annotated directly (1):
- B9J08_002827: acts upstream of or within, IEA
